hsa-miR-4722-5p
Homo sapiens, Harmonizome dataset TargetScan Predicted Nonconserved microRNA Targets

Link: http://www.targetscan.org/cgi-bin/targetscan/vert_70/targetscan.cgi?mirg=hsa-miR-4722-5p
Set type: microRNA
Association: target gene-microRNA associations predicted using nonconserved miRNA seed sequences
Measurement: association by computational motif search

Genes (810):
DOK1, TSPYL1, ESR1, TRIM34, CST3, SAMHD1, MGRN1, CST4, TAF5L, PRDX3, FMO5, TCP11L1, CST2, DSPP, TSPYL6, NTNG1, ACOT7, CTNND2, NLE1, ZNF442, HEPHL1, SLC25A32, ZNF484, IFNAR2, FAM114A2,
ZNF655, SEPTIN8, C10orf67, GUCA2A, CIDEA, CETN2, ZNF480, WDR41, ZC3H15, TMEM243, FAM184B, SUMF2, LINC02693, GPR83, THSD4, OIP5, NF2, SPG21, CACYBP, CABLES2, CFD, ITPR2, RBM17, SPAG6, EMID1,
FARSB, PCP4, RASSF8, RASAL2, TRIM6-TRIM34, JAK1, AUTS2, SYNDIG1L, ABCF2, SCAMP1, FAM111A, CPSF4, PLEKHJ1, PXT1, TXNL4B, SAP30BP, HLA-DPB1, CST1, PRLR, SLC2A11, GNA13, COA1, LRRC37A, CST5, CYB561D2,
TUBB1, ULBP1, WBP1L, DLX6, KRTAP10-4, SMURF1, CHP2, RNF146, NKAIN2, PVALB, ITIH6, FAIM2, SLC35E2A, RETREG1, DDI1, TSPEAR, SELENOF, REG4, ZNF302, PM20D1, CNTNAP5, HECW2, LRRC37A3, LRRC37A2, MLLT11,
CLU, KRT81, CCDC141, OPN1MW, TRIM37, PCDHB11, PKD1L2, MOB2, PLXNA4, EZH1, STX6, TNFAIP3, ZNF329, ANKRD45, SH3GL1, GJD3, ZNF862, ARHGEF40, MUC6, PPM1F, GINS2, SMR3B, MYH10, RABL2A, LYRM7,
TMEM231, ALKBH4, GLIS3, NUAK2, FZD1, CBLN2, MLPH, SACK1H, IGSF11, MUC21, UGT3A1, FRAS1, APOA5, ARID3B, AP2A2, GALNT2, PEX39, ATG16L1, CCDC32, DEK, MSX1, KCTD11, ZNF805, GSTM2, RAB3D,
USP48, LRRC10, FAM149B1, USP46, OBSCN, FRMD1, EPHA3, RABL2B, SUPT5H, TEX264, CLVS1, C20orf202, HCFC1R1, NOTCH3, LINGO4, MCM2, MYADML2, LYPD1, GCHFR, EVC, CMTR1, CYP8B1, SLC16A13, SETDB2, HROB,
ZNF195, FOXO1, ZNF710, ANO7, MAPK15, FBXO17, GTF2A2, LRRC61, CYP11B2, ARC, RBP3, ZNF511, PLXDC1, ZNFX1, CDCA7L, CXCL16, SGK1, BAIAP2, MPZ, PHC1, GMPR2, GSTM1, GRID2IP, IL17REL, USH1G,
SUPT3H, GSTM4, PGM1, MRPS18A, RNF24, SCP2, NAA60, DALRD3, USP20, CRB3, PPP1R3C, CDS1, TMPPE, TMEM86B, SMIM10, EGLN3, HMGCLL1, PSMD13, CRELD2, ASXL1, KCNH2, IFT140, OVOL1, NIP7, AMER3,
TMEM94, MX2, ZFYVE27, POM121C, GATM, NOTCH2, SEC24C, ADAMTS6, SHOX, GPATCH3, LDLRAD2, NECAB1, FLJ44635, LSS, PRKAB1, DLX2, HJURP, SNX15, UBE2G2, KLF6, DNAJC13, CDCA8, GATD1, SYT6, LAPTM5,
POM121, MC1R, PDE3B, CFAP73, ZEB1, ERCC2, ENPP7, ELF3, ABCA2, BRMS1, HES2, MRPL21, UPK3B, MYBL2, PYCR3, CHIT1, SHANK2, CLC, ASAP2, RASSF4, POMGNT2, FXYD5, ZNF639, DBNDD1, KIFC2,
RASGRF1, UBALD2, RTL8B, TRAPPC12, PRR35, CGREF1, FAAP100, VWC2L, CALHM5, TMPRSS11F, TPPP, ENPP6, ADTRP, DSCAM, C10orf88, MYO9A, SDCBP2, CDAN1, CDK16, PLPPR2, CC2D1A, PGGT1B, TSC2, GLYAT, GSPT1,
IKBKB, SPATA31D3, FHIP1A, PIANP, NDN, PECAM1, PPP2R1B, ZKSCAN3, FAM120AOS, TUBB3, GON4L, DPY19L3, PALMD, TUBB8, MPV17L2, CSF1, CDC42BPB, AQP9, TTC7A, ARSB, DCLK3, OAF, HAP1, ST3GAL1, ALDH3A1,
IPCEF1, ADM2, TET2, XKR4, KAZN, ACAD10, ERVFRD-1, XKRY, URM1, XKRYP7, ENTPD1, GDE1, VWCE, HACD3, TMED1, NHERF4, BLOC1S2, ETV3, STARD10, MAB21L3, PTPN18, RALGAPB, ITSN1, SLC30A4, PTPMT1,
CASP14, RASL10B, SERINC1, SERINC2, ZNF12, AP3B1, SOCS7, SPON2, FTMT, CASZ1, ZNF615, GARRE1, GATAD1, BAG5, IP6K2, TMEM174, ACSL1, PANX2, IFT70A, TNRC18, PDE4DIP, NCOA4, RAPGEF6, MTDH, INS,
EEF1A1, SCN4B, KCNA6, SRXN1, ITGB3, CD209, GFPT2, ALPK3, FLJ45513, SLC39A3, EIF1AX, MAP9, PAIP2B, RNF8, SCAI, ANKRD34A, GYPE, EPB42, WLS, TNK2, KCNE4, CDKN2D, KAAG1, CEP350, GRHL3,
AKR1C1, ACO2, TACR1, FSHB, CNGA3, TOR1AIP2, CMPK2, SAMD9L, ANKRD37, UBIAD1, ZNF446, RAB30, VOPP1, PIP4K2A, SEC22B, C19orf44, GTF3C1, SLC9A2, AQP2, ARHGAP42, ZNF707, PRMT2, FARP1, RAI14, TMEM108,
RECK, NGB, WSCD2, STK32B, DCLRE1C, SLC2A1, LCT, SDC1, ADAM19, SLC7A1, BCCIP, PHF20L1, CLASP2, PLCXD3, NCAM2, USP9Y, TRIM9, KIF21B, CCL16, CHMP5, PTPN13, OPA3, ZNF112, CPS1, ZFP1,
GLI3, RPS6KC1, KPRP, GYPB, ZNF622, FOXE3, TMEM185A, TMEM43, FASTKD2, MARCHF3, TP63, ZDHHC7, NUCKS1, KREMEN1, FCRL1, GBP2, TRNP1, KLC1, ASIC4, SNCG, SLC61A1, MTCH1, TRIM8, CCDC136, CCDC81,
AGPAT5, BCAS1, ZNF69, PHYKPL, RNF222, STAR, CLDN6, AGFG2, AZI2, CBL, MTHFD2L, TENM4, CYP4A22, NR4A3, RBP1, ARL4C, TMEM8B, FIGN, TGM2, SKP1, PRICKLE2, LLGL1, SP3, SKAP1, RSAD1,
PDGFRA, AKR1C2, ARHGEF39, NAP1L4, CXCR1, ZNF221, E2F1, SYK, HPS4, RANBP3, NANOS2, FER1L5, YES1, HID1, MAZ, FPGT, ADGRE1, PIM2, ARHGEF7, ZDBF2, TINF2, MS4A4A, SLC6A1, TAB1, ACTL8,
ACAP3, WWC2, IL21R, CDH17, KLC3, DEFB126, NRM, RNF207, NLGN4Y, SLC19A3, SRCIN1, DIDO1, ACVRL1, DBR1, NECAP1, SSR1, USB1, KRTAP10-11, COTL1, PRDM16, BRF2, KCNN3, MAP3K4, DCAF7, FAM110A,
CHST5, STAU1, GFI1B, ITCH, CDH24, RCSD1, SLC25A48, CYP2W1, ZKSCAN7, WARS1, MMP3, MTARC1, NDUFAF4, MRPL52, ASPH, B3GAT1, CHAC1, TBKBP1, PFKFB3, NOCT, MAF, ABTB2, NKD1, CYB5B, FXYD6-FXYD2,
TPP1, CUL5, GAS7, ARHGAP6, CDK5R2, NKX2-5, MTFMT, RERE, PGF, PRKCE, POLM, RABIF, IQSEC3, FEZ1, SLC12A8, DVL1, LRIT3, RAB11B, FXYD2, WFDC8, PRDM4, KRABD5, SUSD4, TCL1A, MYORG,
CCN5, TANGO2, TAF1A, PDCL, ERLIN1, WWOX, CPN1, NOD2, ATP8A2, EIF4H, HPSE, CD300LF, ST7, SYT8, MCCC2, ZNF346, MAT1A, SLC39A11, HCLS1, SFR1, KATNAL1, SP2, LILRA5, ARAP3, ATP6V1E1,
TREM1, TRIM25, TMEM132B, IL18RAP, PITHD1, CBX5, TBC1D9B, TMCO4, USP3, SIN3A, CLEC17A, QSOX1, ALDH3B2, KRT39, LMNTD1, PPID, TMEM178B, VPS33A, SELENOM, SCD5, ZIM3, NLGN4X, CFAP43, PRG3, SLC45A2,
CREB3L2, FAM20A, MFSD11, SLA, DOCK8, DRC8, CPA4, SCRN2, AK3, ZCCHC4, FCRL5, RNASEH1, SCNM1, GPR108, TMEM127, PEX6, KRTAP4-11, MCOLN3, SBK1, HEATR1, ADAMTS10, ABTB3, MKS1, TDRD1, FOXA2,
KMT5A, STKLD1, TRIB3, DERL3, ZNF320, IFNAR1, STMND1, TES, ZNF530, TNFAIP8L2-SCNM1, MLANA, C15orf40, IL6R, SARM1, CYP11B1, PLPBP, SOX12, SAXO6, HBEGF, SLC17A9, CFAP44, WWC1, SPN, ALOX12, TMEM106C,
ACSS2, ZNF461, CLDN18, SART1, AOPEP, UTP15, ZNF726, CCDC170, CASQ1, HDDC3, SFTPC, HOXA1, HOXA4, ADGRD1, MISO1, ZNF490, SYNCRIP, ACTN4, ZNF234, LRRC20, CHEK1, ULK2, TMEM18, VAX1, PIGW,
EVC2, FCAR, ZNF517, TMEM184A, SELENOH, MSX2, PADI1, DISC1, FAM168A, RPH3A, FLCN, PHKA2, TMEM92, CAVIN2, GSK3B, CCDC125, AARSD1, GOLM2, C10orf105, TC2N, GALNT10, SPATA31J1, ADIPOQ, WDR37, TRIM16L,
LOC100130357, RNF170, UBE2D4, SLC35G1, ADPGK, STRIP1, GSDMA, FBXL14, RAB11FIP3, RBM14-RBM4, AMFR, MAX, CCR6, LMO1, SMYD5, ZNF528, DOC2A, DCDC1, ALPK1, C1RL, BRIP1, EPHA10, AKIP1, ZNF709, GLB1L3,
SINHCAF, MLF2, ZNF595, FOXL2, ANP32A, BHMT2, PTGS1, MUM1, ANK1, SNX30, OPN4, NIPBL, ABHD15, RBM38, CFAP74, AFMID, C1orf210, CCDC121, TRIM16, RBM4, SLC48A1, RSPO4, ERG, RTL5, ZNF793,
TCTN2, KLHL4, PDPN, ANKS6, ZNF783, CFAP90, RTN4IP1, SCN7A, FCRLB, RBM43
